GO term: spindle pole body duplication
Species: Aspergillus nidulans FGSC A4
Database: Gene Ontology annotations
Description: Construction of a new spindle pole body.
Identifier: GO:0030474
Synonyms: spindle pole body assembly; spindle pole body biogenesis; spindle pole body biosynthesis; spindle pole body duplication associated with nuclear envelope; spindle pole body duplication in cytoplasm; spindle pole body formation
Parent terms: is a cellular component assembly; is a spindle pole body organization
Aspect: biological process
Evidence codes: IBA biological aspect of ancestor; IEA electronic annotation

Genes annotated directly (4):
- ANIA_06914 (EF-hand superfamily Ca2+-modulated protein): involved in, IBA
- cdc31 (centrin): involved in, IBA
- ANIA_05451 (ubiquitin domain-containing protein DSK2): involved in, IEA
- ANIA_11123 (uncharacterized protein): involved in, IBA
